NOR POLYAGGLUTINATION SYNDROME
Homo sapiens, Rat Genome Database disease ontology annotations

This is a hematopoietic system disease condition that is characterized by polyagglutination in vitro when exposed to almost all ABO compatible normal sera, but not to cord sera. The trait is transmitted in an autosomal dominant pattern of inheritance and agglutination with control human serum samples could be enhanced when the NOR red blood cells (the agglutinating erythrocytes) were treated with proteolytic enzymes. The anti-NOR antibody has been determined to be IgM.

Identifier: DOID:9005651
Parent terms: is a polyagglutination
Evidence codes: IAGP association of genotype and phenotype

Genes annotated directly (2):
- B3GALNT1 (beta-1,3-N-acetylgalactosaminyltransferase 1 (Globoside blood group)): IAGP from OMIM
- A4GALT (alpha 1,4-galactosyltransferase (P1PK blood group)): IAGP from ClinVar; IAGP from OMIM; IAGP from ClinVar PMID:25741868; 1 more
